# DNA polymerase processivity factor activity

Organism: Escherichia coli K-12
Source: Gene Ontology annotations
Aspect: molecular function
Evidence codes: IDA direct assay

An enzyme regulator activity that increases the processivity of polymerization by DNA polymerase, by allowing the polymerase to move rapidly along DNA while remaining topologically bound to it.

Genes annotated directly (2):
- DnaX-gamma: enables, IDA PMID:11525729; IDA PMID:7494000
- trxA (thioredoxin 1): enables, IDA (has input UniProtKB:P00581; part of DNA-templated DNA replication) PMID:30265524

Identifier: GO:0030337
Synonyms: processivity clamp
Parent terms: is a enzyme activator activity
